Organism: Caenorhabditis elegans
Source: Gene Ontology annotations
Aspect: biological process
Further genes annotated only to more specific terms: 624
Evidence codes: IBA biological aspect of ancestor; IEA electronic annotation; IMP mutant phenotype; NAS non-traceable author statement

Genes annotated directly (8):
- nhr-67 (Nuclear hormone receptor family member nhr-67): involved in, IMP (occurs in anchor cell) PMID:26506306; IBA
- hda-1 (Histone deacetylase 1): involved in, IMP (occurs in anchor cell) PMID:26506306
- let-858 (Pre-mRNA-splicing factor CWC22 homolog): involved in, IMP PMID:9136012
- ceh-10 (Homeobox protein ceh-10): involved in, IMP PMID:9475729
- apx-1 (Anterior pharynx in excess protein 1;Delta-like protein;EGF-like domain-containing protein): involved in, NAS PMID:8156602; IEA
- ceh-6 (Homeobox protein ceh-6): involved in, IMP PMID:11171402; IEA
- par-4 (Serine/threonine-protein kinase par-4): involved in, IMP PMID:10704392
- pha-4 (Defective pharyngeal development protein 4): involved in, IMP PMID:17250823; IBA

Genes annotated directly: involved in, IEA (29):
vab-3, Y116A8C.20, cul-3, ccch-5, ceh-44, dsl-4, arg-1, siah-1, unc-52, glp-1, moe-3, ceh-89, ceh-18, dct-13, oma-1, lin-59, ceh-83, ccch-2, egl-46, ceh-34, mex-1, lin-29, lin-12, oma-2, F38C2.7,
ceh-16, ceh-32, C35D6.4, pos-1

Genes annotated directly: involved in, IBA (143):
ceh-43, F57B9.8, nhr-14, lin-1, unc-55, fkh-2, nhr-152, ceh-7, ets-4, lin-31, kin-26, nhr-173, C34B4.2, ets-9, sex-1, fkh-9, ast-1, nhr-137, nhr-47, F19F10.1, mut-14, ceh-27, F23C8.7, T21G5.1, nhr-149,
C55C3.4, C44H4.6, nhr-136, glh-1, glh-2, vbh-1, C25A8.5, sma-2, nhr-48, glh-3, nhr-208, nhr-2, cog-1, nhr-206, fkh-4, nhr-154, C35E7.10, elf-1, nhr-147, C52B9.19, nhr-209, ddr-1, F59A3.8, T06C10.3, fkh-6,
ZK622.1, fkh-10, eya-1, nhr-141, nhr-236, nhr-60, frk-1, F29G6.1, nhr-91, R11E3.1, nhr-129, nhr-93, kin-14, nhr-41, nhr-168, nhr-100, W01B6.5, pat-4, ceh-23, daf-12, ceh-51, ceh-9, K09B11.5, sox-4, let-381,
ptp-2, ceh-24, ets-5, pha-2, spe-8, ZK813.6, nhr-68, laf-1, nhr-1, nhr-7, ets-7, T25B9.4, M176.9, nhr-76, nhr-148, gsk-3, ceh-58, sma-4, nhr-85, pes-1, nhr-69, tab-1, nhr-17, nhr-35, nhr-49,
ets-8, rde-12, nhr-221, fkh-8, sma-3, nhr-116, fkh-3, ceh-93, src-1, nhr-36, nhr-153, nhr-40, nhr-114, nhr-101, kin-5, daf-14, ceh-22, nhr-118, nhr-204, unc-130, nhr-8, T25B9.5, nhr-239, nhr-207, kin-21,
nhr-120, F22B3.8, tag-68, gskl-1, daf-8, nhr-64, ceh-28, nhr-10, Y47G6A.5, Y52D5A.2, daf-3, svh-5, ceh-41, src-2, lin-35, mef-2, Y69E1A.3, F26E4.5

Shown not to apply (1):
- nipi-4 (Protein nipi-4): involved in, IBA

GO term: cell differentiation
The cellular developmental process in which a relatively unspecialized cell, e.g. embryonic or regenerative cell, acquires specialized structural and/or functional features that characterize a specific cell. Differentiation includes the processes involved in commitment of a cell to a specific fate and its subsequent development to the mature state.
Identifier: GO:0030154
Parent terms: is a cellular developmental process
Child terms with annotated genes: oocyte differentiation (89); glial cell differentiation (2); ectodermal cell differentiation (2); neuroblast differentiation (8); cell differentiation in spinal cord (1); neurogenesis (292); neuron differentiation (260); epithelial cell differentiation (22); endodermal cell differentiation (19); muscle cell differentiation (65); cell fate commitment (199); myoblast differentiation (2); mesodermal cell differentiation (15); cell development (476); spermatid differentiation (22); stem cell differentiation (1); transdifferentiation (9)
